# T cell selection (GO:0045058)

Organism: Homo sapiens
Source: miEAA, GO Annotations indirect mature

microRNAs (61):
hsa-miR-1182, hsa-miR-124-3p, hsa-miR-1304-3p, hsa-miR-181a-5p, hsa-miR-3120-3p, hsa-miR-3125, hsa-miR-335-5p, hsa-miR-3674, hsa-miR-3714, hsa-miR-3910, hsa-miR-3916, hsa-miR-3929, hsa-miR-4423-5p, hsa-miR-4470, hsa-miR-4477b, hsa-miR-4478, hsa-miR-4505, hsa-miR-450b-3p, hsa-miR-4524a-3p, hsa-miR-4524b-3p, hsa-miR-4695-5p, hsa-miR-4713-3p, hsa-miR-4731-5p, hsa-miR-4732-5p, hsa-miR-4768-3p,
hsa-miR-4781-3p, hsa-miR-4786-3p, hsa-miR-485-5p, hsa-miR-506-3p, hsa-miR-5197-5p, hsa-miR-548ac, hsa-miR-548ae-3p, hsa-miR-548ah-3p, hsa-miR-548aj-3p, hsa-miR-548am-3p, hsa-miR-548aq-3p, hsa-miR-548bb-3p, hsa-miR-548d-3p, hsa-miR-548h-3p, hsa-miR-548j-3p, hsa-miR-548x-3p, hsa-miR-548z, hsa-miR-5582-3p, hsa-miR-5702, hsa-miR-5787, hsa-miR-627-5p, hsa-miR-638, hsa-miR-6501-5p, hsa-miR-665, hsa-miR-6784-5p,
hsa-miR-6832-5p, hsa-miR-6840-3p, hsa-miR-6859-5p, hsa-miR-6884-5p, hsa-miR-744-3p, hsa-miR-769-3p, hsa-miR-7843-3p, hsa-miR-7856-5p, hsa-miR-8081, hsa-miR-877-5p, hsa-miR-937-5p
